Gene list: Spironolactone
Species: Homo sapiens
Database: Harmonizome dataset DrugBank Drug Targets
Description: A steroid lactone that is 17alpha-pregn-4-ene-21,17-carbolactone substituted by an oxo group at position 3 and an alpha-acetylsulfanyl group at position 7. (Chemical Entities of Biological Interest Ontology, CHEBI_9241)
Link: http://www.drugbank.ca/drugs/DB00421
Set type: drug
Association: protein-drug associations by manual literature curation
Measurement: association by literature curation

Genes (28):
- CACNA1D (calcium voltage-gated channel subunit alpha1 D)
- CACNA1G (calcium voltage-gated channel subunit alpha1 G)
- CACNB4 (calcium voltage-gated channel auxiliary subunit beta 4)
- SLCO1A2 (solute carrier organic anion transporter family member 1A2)
- CACNA1H (calcium voltage-gated channel subunit alpha1 H)
- CACNA1F (calcium voltage-gated channel subunit alpha1 F)
- PGR (progesterone receptor)
- CACNA1B (calcium voltage-gated channel subunit alpha1 B)
- CACNA1A (calcium voltage-gated channel subunit alpha1 A)
- CACNB2 (calcium voltage-gated channel auxiliary subunit beta 2)
- NR3C1 (nuclear receptor subfamily 3 group C member 1)
- CACNA2D2 (calcium voltage-gated channel auxiliary subunit alpha2delta 2)
- SHBG (sex hormone binding globulin)
- CACNB3 (calcium voltage-gated channel auxiliary subunit beta 3)
- CYP11B2 (cytochrome P450 family 11 subfamily B member 2)
- CACNG1 (calcium voltage-gated channel auxiliary subunit gamma 1)
- AR (androgen receptor)
- CACNA1C (calcium voltage-gated channel subunit alpha1 C)
- CACNA1S (calcium voltage-gated channel subunit alpha1 S)
- CYP2C8 (cytochrome P450 family 2 subfamily C member 8)
- CACNA2D1 (calcium voltage-gated channel auxiliary subunit alpha2delta 1)
- CACNB1 (calcium voltage-gated channel auxiliary subunit beta 1)
- CACNA1I (calcium voltage-gated channel subunit alpha1 I)
- CYP11B1 (cytochrome P450 family 11 subfamily B member 1)
- ABCB1 (ATP binding cassette subfamily B member 1)
- ABCC2 (ATP binding cassette subfamily C member 2)
- CACNA2D3 (calcium voltage-gated channel auxiliary subunit alpha2delta 3)
- NR3C2 (nuclear receptor subfamily 3 group C member 2)
